# MP_INCREASED_SECONDARY_OVARIAN_FOLLICLE_NUMBER

Organism: Mus musculus
Source: MSigDB 2026.2.Mm, Mammalian Phenotype Ontology

greater than normal numbers of the maturing ovarian follicle that has two or more layers of granulosa cells but lacks antra

Members (8):
Sh2b1, Eef2k, Gpr149, Esr2, Pabpc1l, Prkaa1, Fst, Amh

Exact source: MP:0031383
